GO term: ribosomal subunit export from nucleus
Species: Drosophila melanogaster
Database: Gene Ontology annotations
Description: The directed movement of a ribosomal subunit from the nucleus into the cytoplasm.
Identifier: GO:0000054
Synonyms: ribosomal subunit export from cell nucleus; ribosomal subunit export out of nucleus; ribosomal subunit transport from nucleus to cytoplasm; ribosomal subunit-nucleus export
Parent terms: is a ribosome localization; is a nuclear export; is a establishment of organelle localization; part of ribosome biogenesis
Child terms with annotated genes: ribosomal large subunit export from nucleus (8); ribosomal small subunit export from nucleus (7)
Aspect: biological process
Evidence codes: IBA biological aspect of ancestor; IEA electronic annotation; IMP mutant phenotype

Genes annotated directly (3):
- eIF6 (eukaryotic translation initiation factor 6): involved in, IBA
- Ns3 (Nucleostemin 3): involved in, IMP PMID:23436180; IBA
- Ran (Ran): involved in, IEA

Further genes annotated to more specific terms (10):
Nmd3, Ns2, emb, CG11123, CG10903, LTV1, Mys45A, Ran-like, Nup160, mbo
